Organism: Mus musculus
Source: TransmiR v3, literature

Activated microRNAs (1):
- mmu-mir-182: 3T3-L1, ChIP, Luciferase reporter assay; PMID 36817393

Transcription factor: Elf3 (E74-like factor 3)
